Organism: Homo sapiens
Source: Harmonizome dataset Pathway Commons Protein-Protein Interactions
Set type: interacting protein
Association: protein-protein associations from low-throughput or high-throughput protein-protein interaction data
Measurement: association by data aggregation

Genes (172):
ABI1, ABI2, ADAMTS1, AKT1, AKT2, AKT3, ANGPT2, ARF1, AXL, BAIAP2, BCAR1, BCR, BRK1, BTK, CCN2, CD247, CD28, CD3G, CD80, CD86, CDC42, CEP43, CNTRL, CPSF6, CRYAB,
CUX1, CYFIP2, DNM2, ELAVL1, EPHB2, FBXW11, FCGR1A, FCGR2A, FCGR3A, FES, FGF1, FGF10, FGF16, FGF17, FGF18, FGF19, FGF2, FGF20, FGF22, FGF23, FGF3, FGF4, FGF5, FGF6, FGF7,
FGF8, FGF9, FGFR1, FGFR1OP2, FGFR2, FGFR3, FGFR4, FLT1, FYN, GAB1, GAB2, GPC1, GRAP2, GRB2, GREM1, HGS, HIF1A, HNRNPD, HNRNPL, HSP90AA1, HSPA4, IGFBP7, IGHG1, IGHG2, IGHG3,
IGHG4, IGKC, IGKV1-5, IGKV4-1, IGLC1, IGLC2, IGLC3, IGLC6, ILF3, IQGAP1, ITGA1, ITGAV, ITGB1, ITGB3, ITK, KDR, KL, KLB, LAT, LAT2, LCK, LCP2, LRRFIP1, LYVE1, MAPK11,
MAPK14, MYO18A, MYOF, NCKAP1, NOS3, NRP1, NRP2, PAK2, PDGFB, PDGFRA, PDGFRB, PDPK1, PGF, PIK3C2A, PIK3C2B, PIK3C3, PIK3CA, PIK3CB, PIK3CD, PIK3CG, PIK3R1, PIK3R2, PIK3R3, PLCG1, PLCG2,
PRKACA, PRKACB, PRKACG, PRRG4, PTK2, PTK2B, PTPN11, PTPN2, PTPN6, PTPRJ, PXN, RAC1, RB1, RHOA, RHOB, RHOC, ROCK1, ROCK2, SEMA3F, SH2D2A, SHB, SHC1, SHC2, SOS1, SPARC,
SRC, SYK, TEC, THBS1, TNXB, TRIM24, TXK, U2AF1, UBC, UBIAD1, VAV1, VAV2, VAV3, VEGFB, VPS35, VTN, WASF1, WASF2, WASF3, YBX1, YBX3, ZMYM2

Set: VEGFA
vascular endothelial growth factor A. This gene is a member of the PDGF/VEGF growth factor family and encodes a protein that is often found as a disulfide linked homodimer. This protein is a glycosylated mitogen that specifically acts on endothelial cells and has various effects, including mediating increased vascular permeability, inducing angiogenesis, vasculogenesis and endothelial cell growth, promoting cell migration, and inhibiting apoptosis. Elevated levels of this protein is linked to POEMS syndrome, also known as Crow-Fukase syndrome. Mutations in this gene have been associated with proliferative and nonproliferative diabetic retinopathy. Alternatively spliced transcript variants, encoding either freely secreted or cell-associated isoforms, have been characterized. There is also evidence for the use of non-AUG (CUG) translation initiation sites upstream of, and in-frame with the first AUG, leading to additional isoforms. [provided by RefSeq, Jul 2008] (NCBI Entrez Gene Database, 7422)
Link: http://www.ncbi.nlm.nih.gov/gene/7422
